PMC5974201-Data Sheet 1.XLS-Young Vs AD Down-Node2
Homo sapiens, Enrichr library Rummagene signatures

Study: PMC5974201
Set type: gene sets mined from supplementary tables of open-access papers
Resource: https://rummagene.com/

Labelled down (744):
ABAT, ABI1, ABL1, ACACA, ACAT2, ACLY, ACTA1, ACTB, ACTN1, ACTN2, ACVR1, ACVR1B, ADAM15, ADCY1, ADCY2, ADCY7, ADCY9, ADORA1, ADSS1, AGPAT4, AGRN, AK5, AKAP13, AKAP3, AKT1,
AKT1S1, AKT3, ALB, ALDH3B2, ALDOA, AMPH, ANAPC7, ANXA7, AP1S1, AP2A2, AP2M1, AP2S1, AP4E1, APBB1, APEX1, APLP1, APP, ARAF, ARF6, ARHGAP22, ARHGDIA, ARHGDIG, ARHGEF2, ARHGEF7, ARID1B,
ARIH2, ARL15, ARPC3, ARRB2, ATF2, ATF3, ATF6, ATP2A2, ATP5F1A, ATP5F1B, ATP5ME, ATP5MG, ATP5MGL, ATP5PB, ATP5PD, ATP6V0B, ATP6V0D1, ATP6V1E1, ATP6V1F, ATXN1, ATXN3, AURKA, BABAM2, BAIAP2, BATF,
BCAR1, BCL10, BCL2L1, BCLAF1, BCR, BDNF, BDP1, BID, BIRC2, BMP4, BMPR2, BRAF, BRCA1, BRF2, BTRC, BUB3, BYSL, C1QBP, CA12, CACNA1A, CACNA1C, CALM1, CALML3, CALR, CAMK2A,
CAMK2B, CAMK2D, CAMK4, CAMKK1, CAMKK2, CASK, CASP2, CASP3, CASP9, CBX1, CCDC85B, CCK, CCL27, CCNA1, CCNB1, CCND1, CCNH, CD2BP2, CD47, CDC20, CDC25B, CDC37, CDC42, CDC42EP1, CDC5L,
CDC73, CDH1, CDH10, CDIPT, CDK14, CDK4, CDK5, CDK9, CDKN1B, CDKN2A, CDS1, CFL1, CFTR, CHCHD3, CHD2, CHD3, CHEK1, CHGB, CHMP1B, CHN1, CHPF, CHUK, CLIC4, CLK4, CLTB,
CLTC, CNDP1, CNN1, CNTF, CNTN2, COIL, COL17A1, COL1A2, COPB2, COPS2, COPS4, COPS5, COPS6, CORT, CPLX1, CPNE4, CPSF3, CRBN, CREB1, CREBBP, CRH, CRK, CRMP1, CRTC2, CRY2,
CRYAB, CSNK1A1, CSNK1D, CSNK1E, CSNK1G1, CSNK1G3, CSNK2A1, CSNK2A3, CSNK2B, CTBP1, CTBP2, CTCF, CTSK, CUL1, CYP3A5, DAPK1, DAZAP2, DCC, DCP1A, DCTN1, DCTN2, DDA1, DDB1, DDIT3, DDX24,
DDX5, DDX50, DDX56, DECR1, DGKB, DGKZ, DKK1, DLD, DLG3, DLG4, DMPK, DNAJC5, DNM1, DPM2, DRAP1, DRD2, DTX2, DUSP11, DUSP22, DVL1, DVL1P1, DYNC1I1, DYNLL1, DYRK2, E2F1,
E2F3, E2F4, E2F6, ECHS1, EDF1, EEF1A1, EEF1A1P5, EGFR, EGR1, EIF1B, EIF4A3, EIF6, ELK4, ELOC, ENTPD6, EP300, EPHA4, EPHB2, EPHB3, EPS15, ERBB3, ESR1, ESR2, EXOC2, EXOC6,
EXOC7, EXOSC5, EXOSC6, EXT2, FADD, FASN, FEZ1, FGFR2, FHL1, FHL2, FKBP1A, FKBP1C, FN1, FOXA1, FURIN, FXR2, GAB2, GAB4, GABARAP, GABARAPL2, GABPA, GAD1, GAD2, GALNT14, GAPDH,
GAS7, GATA1, GCH1, GDI1, GGA2, GGT7, GHRH, GIPC1, GIT1, GLI3, GNAI1, GNAO1, GNAS, GNB1, GNG2, GNG3, GNPAT, GNPNAT1, GOLGA3, GOPC, GORASP2, GOSR2, GOT1, GOT2, GP1BA,
GPAA1, GPI, GRB2, GRB7, GREM1, GRIN1, GRIN2A, GRK5, GRM1, GRM5, GRP, GSK3B, GSTM3, GSTZ1, GTF2B, GTF2F1, GUK1, H2AX, HABP4, HDAC2, HDAC3, HDAC4, HDAC5, HK1, HMGA1,
HMGB1, HMOX2, HNF4A, HNRNPH1, HNRNPK, HPRT1, HRAS, HSD17B10, HSF1, HSP90AA1, HSP90AA4P, HSP90AB1, HSP90AB3P, HSPA2, HSPA5, HTR2C, HTT, IARS1, ID2, IFNG, IGF1, IKBKG, IL2, IL6, IMMT,
IRF3, ITGA4, ITGA7, ITGAV, ITGB1, ITPK1, ITPKA, ITPR1, JAK1, JAK2, JUN, JUND, JUP, KAT5, KCNA2, KCNAB2, KCNQ2, KEAP1, KHDRBS1, KHK, KHSRP, KIAA0408, KIFAP3, KIT, KLHL22,
KNG1, KPNA2, KRAS, KRT18, LARP1, LCK, LDHA, LDLRAP1, LDOC1, LEMD3, LIMK1, LMTK2, LNX1, LPL, LRP1, LSM1, LYST, MAGED1, MAP1A, MAP1B, MAP2K1, MAP2K4, MAP3K7, MAPK1, MAPK10,
MAPK11, MAPK14, MAPK3, MAPK6, MAPK8, MAPK8IP1, MAPK9, MAPT, MARK2, MARK3, MARK4, MBOAT1, MBP, MCRS1, MDFI, MDH1, MDM2, MECP2, MED1, MED15, MED31, MEF2C, MGAT1, MGLL, MIF,
MME, MOAP1, MPDZ, MPHOSPH6, MPI, MYCBP2, MYO5A, MYO7A, MYOC, MYOD1, MYPN, NAGK, NAP1L5, NAPA, NARS1, NCAM1, NCAN, NCOA1, NCOA2, NCOA3, NCOR2, NDEL1, NDN, NDUFA5, NEFL,
NFKB1, NFYB, NGF, NIF3L1, NME1, NMNAT2, NMRK1, NOLC1, NOS2, NPR2, NPY, NR2C2, NR3C1, NR4A1, NRF1, NRIP1, NSF, NSG2, NTRK2, NUAK1, OSBPL1A, PABPC4, PACSIN1, PAFAH1B1, PAFAH1B3,
PAK1, PAK4, PARP1, PAX5, PBX3, PCCB, PCNA, PDCD6IP, PDE4DIP, PDE6D, PDGFRA, PDK2, PELI3, PENK, PFDN1, PFN2, PGM3, PHYHIP, PI4KA, PIK3CA, PIK3R1, PIK3R2, PIM2, PIN1, PIP5K1C,
PJA1, PKP2, PLA2G12A, PLA2G3, PLA2G6, PLCB1, PLCB3, PLD2, PLK1, PLN, PNOC, POLR2C, POLR2E, POLR2I, POLR2L, PPARG, PPARGC1A, PPFIA2, PPP1CA, PPP2CA, PPP2R1A, PPP2R2B, PPP3CA, PPP4C, PRKACA,
PRKAR1A, PRKAR2A, PRKAR2B, PRKCA, PRKCB, PRKCD, PRKCE, PRKCG, PRKCI, PRKCSH, PRKCZ, PRKDC, PRKN, PRMT1, PRMT5, PRNP, PRP4K, PRPF8, PSMA1, PSMA2, PSMA3, PSMA4, PSMA7, PSMB7, PSMC1,
PSME1, PTK2B, PTN, PTPN11, PUF60, RAB11A, RAB3A, RAB7A, RABAC1, RAC1, RAD21, RALA, RALYL, RAN, RANBP9, RAP1GAP, RASA1, RASGRF2, RBBP4, RBBP5, RBX1, RDH12, RFC4, RFX5, RGS2,
RGS3, RGS4, RIBC2, RIMS1, RIMS2, RNF11, RNF139, RNPS1, RPH3A, RPS6KA2, RPS6KA5, RPS6KB1, RTN3, RUVBL2, RXRG, RYBP, S100B, S1PR5, SCD, SDC1, SETDB1, SF3A2, SH3GL1, SH3GL2, SHMT2,
SKIC8, SKP1, SLC11A2, SLC9A1, SMAD2, SMAD3, SMAD4, SMAD7, SMPD1, SMPD3, SNAP25, SNAPC5, SNAPIN, SNCA, SNRPE, SOD1, SOX10, SP1, SPRY2, SPTAN1, SRC, SRCIN1, SREBF2, SRF, SST,
SSTR5, ST3GAL4, ST3GAL5, STAT2, STMN2, STRN, STUB1, STX11, STX12, STX16, STX1A, STX1B, STX2, STXBP1, STXBP5, STXBP6, SUFU, SUMO1, SUZ12, SYN1, SYNJ1, SYNJ2, SYT1, SYT9, TAC1,
TAF1, TAF1L, TAF7, TBCB, TBCD, TBP, TBPL1, TCEA2, TCF4, TERF2IP, THAP1, THRB, TIRAP, TK1, TLE1, TLR9, TNF, TNFRSF21, TNFSF10, TNNI3, TNNT1, TOM1L1, TOMM20, TOMM40, TPH1,
TPI1, TPM1, TPTEP2-CSNK1E, TRAF2, TRAF3, TRAF6, TRIB3, TRIM28, TRIM37, TRIM9, TRIP13, TRPC6, TRPV4, TSG101, TSPYL4, TTK, TUBA1A, TUBA1B, TUBA1C, TUBA4A, TUBB, TUBB2A, TUBB3, TXLNB, UBA1,
UBA52, UBB, UBC, UBE2D2, UBE2G2, UBE2K, UBE2N, UBE2NL, UCHL1, UCHL5, UNC13B, UPP1, USP14, USP32, USP33, USP6, USP7, UTS2R, VAMP2, VAMP7, VAV3, VCP, VCPIP1, VDAC1, VIPR1,
VLDLR, VPS72, VSNL1, VTA1, WDR5, WDR77, WIF1, XRCC6, YWHAB, YWHAE, YWHAG, YWHAH, YWHAQ, YWHAZ, YY1, ZAP70, ZNF512B, ZNRD2, ZYX
